Disease: autosomal dominant progressive external ophthalmoplegia with mitochondrial DNA deletions 5
Species: Xenopus tropicalis
Database: Alliance of Genome Resources disease annotations
Description: A chronic progressive external ophthalmoplegia that has material basis in heterozygous mutation in the RRM2B gene on chromosome 8q22.3.
Identifier: DOID:0111518
Synonyms: autosomal dominant progressive external ophthalmoplegia 5; PEOA5
Parent terms: is a autosomal dominant disease; is a chronic progressive external ophthalmoplegia
Evidence codes: IEA electronic annotation

Associated genes (2):
- twnk (twinkle mtDNA helicase): implicated via orthology, IEA based on mtDNA-helicase (Dme)
- rrm2b (ribonucleotide reductase M2 B (TP53 inducible)): implicated via orthology, IEA based on RRM2B (Hsa)
